G protein-coupled neurotransmitter receptor activity involved in regulation of postsynaptic cytosolic calcium ion concentration (GO:0098872)
Mus musculus, miEAA, GO Annotations indirect mature

microRNAs (14):
mmu-miR-105, mmu-miR-149-5p, mmu-miR-150-5p, mmu-miR-291a-3p, mmu-miR-294-3p, mmu-miR-295-3p, mmu-miR-302a-3p, mmu-miR-302b-3p, mmu-miR-302d-3p, mmu-miR-3110-5p, mmu-miR-5125, mmu-miR-5127, mmu-miR-743a-3p, mmu-miR-743b-3p
